Cryoglobulinemia
Homo sapiens, Enrichr library Rare Diseases GeneRIF Gene Lists

Set type: genes associated with a disease
Resource: https://www.ncbi.nlm.nih.gov/gene/about-generif

Genes (51):
IGK, C1QBP, CCL2, VCAM1, SPP1, CXCR4, FCGR3A, IL1RN, CD19, IL10, TGFB1, SCGB1A1, CD81, NPPB, VDR, FCGR3B, NFKB2, BCL2, HLA-DQA1, CD27, FYN, CXCL11, BHLHE40, BIRC3, TSLP,
CXCL10, TNFSF13B, IFNG, BCL6, AICDA, CR2, FN1, HLA-DQB1, IL1RAPL2, NOTCH4, IL1B, MALT1, CXCR3, IFNL3, CNR2, TLR2, MYD88, TNF, TFPI2, MIR122, IL6, CXCL9, HLA-DRB1, CXCL13, IL1R2,
MIR26B
